# pyridoxal 5,-phosphate salvage pathway

Organism: Mus musculus
Source: MouseCyc, ConsensusPathDB

Genes (2):
- Pdxk (pyridoxal (pyridoxine, vitamin B6) kinase)
- Pnpo (pyridoxine 5'-phosphate oxidase)
